Organism: Xenopus laevis
Source: Gene Ontology annotations
Aspect: molecular function
Evidence codes: IEA electronic annotation

Genes annotated directly: enables, IEA (8):
aldh1a1.S, aldh1b1.L, aldh2.L, aldh3a2.L, aldh3a2.S, aldh7a1.L, aldh7a1.S, aldh9a1.S

Further genes annotated to more specific terms (6):
aldh4a1.L aldh1a3.L aldh5a1.S aldh5a1.L aldh1a3.S aldh1a2.L

GO term: aldehyde dehydrogenase (NAD+) activity
Catalysis of the reaction: an aldehyde + H2O + NAD+ = a carboxylate + 2 H+ + NADH.
Identifier: GO:0004029
Parent terms: is a aldehyde dehydrogenase [NAD(P)+] activity
Child terms with annotated genes: retinal dehydrogenase (NAD+) activity (3); L-glutamate gamma-semialdehyde dehydrogenase (NAD+) activity (1); succinate-semialdehyde dehydrogenase (NAD+) activity (2); betaine-aldehyde dehydrogenase (NAD+) activity (2); 4-trimethylammoniobutyraldehyde dehydrogenase (NAD+) activity (1); farnesal dehydrogenase (NAD+) activity (2)
